# TMEM19

Organism: Homo sapiens
Source: miEAA, miRTarBase mature

microRNAs (47):
- hsa-miR-1197
- hsa-miR-1297
- hsa-miR-1304-3p
- hsa-miR-1304-5p
- hsa-miR-1305
- hsa-miR-139-5p
- hsa-miR-17-5p
- hsa-miR-1915-3p
- hsa-miR-24-3p
- hsa-miR-2467-5p
- hsa-miR-26a-5p
- hsa-miR-26b-5p
- hsa-miR-27b-3p
- hsa-miR-302a-3p
- hsa-miR-302b-3p
- hsa-miR-302c-3p
- hsa-miR-302d-3p
- hsa-miR-302e
- hsa-miR-3117-3p
- hsa-miR-3123
- hsa-miR-3188
- hsa-miR-372-3p
- hsa-miR-373-3p
- hsa-miR-3975
- hsa-miR-4284
- hsa-miR-4465
- hsa-miR-4726-3p
- hsa-miR-4772-3p
- hsa-miR-485-5p
- hsa-miR-498-5p
- hsa-miR-520a-3p
- hsa-miR-520b-3p
- hsa-miR-520c-3p
- hsa-miR-520d-3p
- hsa-miR-520e-3p
- hsa-miR-520f-3p
- hsa-miR-548v
- hsa-miR-627-3p
- hsa-miR-651-5p
- hsa-miR-6513-3p
- hsa-miR-6764-5p
- hsa-miR-6765-5p
- hsa-miR-6840-3p
- hsa-miR-6884-5p
- hsa-miR-6890-3p
- hsa-miR-8057
- hsa-miR-877-3p
